GOBP_9_CIS_RETINOIC_ACID_METABOLIC_PROCESS
Mus musculus, MSigDB 2026.2.Mm, GO biological process

9-cis-retinoic acid metabolic process

Exact source: GO:0042905

Members (9):
Aldh1a1 Aldh1a2 Aldh1a3 Aldh1a7 Aldh8a1 Cyp1a1 Dhrs9 Rdh16 Rdh9
